Organism: Homo sapiens
Source: ChEA3, GTEx co-expression library
Content: the 300 genes whose expression follows the factor's most closely across GTEx samples

Co-expressed genes (300):
TRMT13, RBM12B, PTAR1, PHIP, CCNT2, FUBP1, E2F5, DCAF17, DDA1, TAS2R20, ZNF280D, GATAD1, ZNF841, ZNF354B, ZNF496, ZNF347, ICE2, TRIM52, ANKRD10, U2SURP, RAD52, SMC5, TTC14, GABPA, CEP44,
TTC17, EMSY, CGGBP1, PRP4K, CPSF6, PLEKHA8, LRP6, ZNF644, SRSF1, ZNF718, CLK1, SENP7, ZNF397, RBMX, LATS1, ATP6V1F, NPHP3, PIBF1, GET3, MON2, KCNQ1OT1, CREBZF, LENG8-AS1, MSANTD2, ZBTB10,
TDRD3, CASP8AP2, ZNF514, ODR4, ATP6V0D1, ZFP62, POLK, PPIG, PHC3, KATNB1, TET1, ZRANB2, HEMK2, RNPC3, DM1-AS, CLCC1, HP1BP3, PAXBP1, FBXL4, PHF3, ZNF320, SMAD5, METAP1D, METTL3, SNRNP48,
SMAD4, PRORSD1P, ATP6V0C, ZC3H7A, TARDBP, GUSBP2, GFOD3P, OCLM, INVS, ZBTB26, ZNF300, TAF1D, CEP290, MIPOL1, ZNF527, CTPS2, ZBTB1, LCOR, SPICE1, ZEB1-AS1, ZBTB25, PCMTD1, VPS13C, CTDSPL2, PNISR,
SLC25A36, ZFAND1, SENP6, TRMT10B, LINC00115, OGT, HELZ, CENPC, ZNF782, RPS6KB1, ATM, TIA1, TTC21B, ZNF808, TIAL1, KANSL1L, TRIP11, CCAR1, NAA16, ZBED8, LRCH3, ZNF253, UHRF2, ZNF518A, MTR,
ZBED5, KLHDC1, TAS2R14, EDEM3, ZNF37A, ZNF354C, KHDC4, MTAP, NSD3, MAP3K7, ZNF558, PITPNA, PRPF3, NUFIP2, BCLAF1, N4BP2, ZFX, NUP160, ZNF445, FNBP4, FAM133B, ZNF704, MLH3, DMTF1, HNRNPDL,
GSK3A, DICER1, HAUS3, SNX13, ZNF148, TAS2R5, OTUB1, APPL1, MANEA-DT, ARPC5L, N4BP2L2, ZNF70, ATP6V1B2, AP2S1, VPS54, ANAPC4, MIB1, MED23, UBE2G2, ZNF22, CEP120, HNRNPA3, EEF1AKMT3, TMEM161B, HNRNPH3,
KCNMB3, SPIN3, PIKFYVE, TAS2R19, SLC25A21-AS1, AGAP5, ZNF146, ZNF234, UGDH-AS1, ZNF507, TPRG1L, RBM25, ZNF594, ATG12, ATXN7, SLC33A1, ZNF559, RBM39, ATRX, NHLRC2, CEP57L1, SHPRH, TIGD7, ZSCAN23, SNORA4,
LINC00667, MYSM1, ZNF512, KIN, SLC10A7, ZNF621, KRIT1, RFXAP, ZNF83, LSM8, FAM111A, WDR27, ZNF785, LINC01473, MRNIP, ZNF780B, ZNF140, PI4K2A, ARGLU1, EPC1, SETD5, ZSCAN30, SRRM1, ZNF24, NEK9,
UFM1, UACA, WDFY1, WDR75, TSLIG2, RICTOR, GXYLT1, DPH7, ZNF618, EPM2AIP1, PAK6, FOXJ3, WIPI2, USP5, ZNF227, ATXN2, FNDC3A, KRABD4, AHSA2P, THAP12, ZNF283, SRSF3, LIMD1, MRPL28, GULP1,
ATP6V1E1, CARF, ZNF32-AS2, GAS2L1, TNPO1, PCID2, KLF3-AS1, PRDM5, RBM19, CSNK1G3, RBM5, ERCC6L2, ANKRD36B, MICA, DELE1, NR2F2-AS1, GNRH1, RWDD3, TMEM39A, PPIL4, EIF3E, NKTR, SEMA6A-AS1, CCDC14, TOLLIP,
ESS2, LINC-PINT, EBLN2, RSRC2, CCDC66, UFL1, CLPTM1, TBL1XR1, ADAMTS9-AS2, USP45, SCAF11, DTWD1, BIRC2, ZFP14, INO80D, ZZZ3, ZNF665, KLF16, SPTBN2, MED28, NUP43, ABCA10, TTC3-AS1, CDC16, MOSPD3

Transcription factor: ZNF678 (zinc finger protein 678)
